response to biotic stimulus
Homo sapiens, Harmonizome dataset GO Biological Process Annotations 2015

Any process that results in a change in state or activity of a cell or an organism (in terms of movement, secretion, enzyme production, gene expression, etc.) as a result of a biotic stimulus, a stimulus caused or produced by a living organism. (Gene Ontology, GO_0009607)

Link: http://amigo.geneontology.org/amigo/term/GO:0009607
Set type: biological process

Genes (636):
IFIH1, WASL, RIGI, SPON2, MALT1, TRIB1, MAOB, LCN2, PVR, CST11, POLR3F, IDO1, CXCL9, IFNAR2, PELI1, CTR9, ATG7, GNLY, EIF2AK3, CSF2, DEFB124, RPS6KA3, CD8A, DEFB134, LALBA,
IRF7, HNRNPUL1, IL13, CSF3, IFI44, UGT1A1, CYP17A1, ZC3H12A, ELMOD2, PLA2G2A, LBP, DUSP10, NCF1, TNFRSF1A, PRKCD, NLRP3, CXCL2, GBP6, DDX21, BPI, TLR6, FASLG, BCL2L1, EXOSC4, ADH7,
MST1R, LSM14A, PYCARD, ABCC9, CCR4, CRP, MEF2C, GPX2, DEFB110, BTBD17, IL22RA1, MX1, PLA2G1B, STAB2, HTN3, CCL18, ADAMTS5, SPACA3, GNG12, XBP1, VCAM1, IFNL2, TRAF6, TMF1, NLRC3,
CXCL13, AICDA, FADD, APOBEC3G, IFNLR1, UNC93B1, DEFB132, CXCL8, BNIP3L, JUNB, IFNA21, DUOX2, TNFRSF14, SELP, CD36, GBP2, CCDC47, RNF5, NOTCH1, SRC, MYO1F, SSC5D, ANKRD17, TNFSF4, IL4R,
ANKRD1, JAK2, EPX, ELANE, BNIP3, BPIFA1, IL10, IFIT1, VGF, TNFAIP3, IFITM2, HYAL3, PRKRA, CHIT1, C5AR1, RNASEL, SERPINB9, TNFRSF1B, RSAD2, SCGB1A1, CD47, IFNW1, WIPF1, BST2, CYP1A2,
HNMT, PGLYRP2, DEFB113, EDN1, CACTIN, SLFN11, CEBPB, HSPA5, IKBKG, CTSG, GPR15LG, APOBEC3C, IL27, DEFB131A, GBP3, CYP1A1, FBH1, SIRT2, IFNA6, BCL3, RARA, STAR, GPAM, PGLYRP1, NLRP6,
IL36RN, SYNDIG1, FOXP3, TNFSF8, DEFB114, PLSCR4, ZNF175, IFI44L, AZU1, APOBEC3H, STAT2, IFNGR1, SGMS1, CD40, MICA, CEBPE, WFS1, IFIT5, FOS, CNR1, MGST2, IFNL3, GBP1, HMGA1, MAVS,
FAM111A, ISG15, FZD5, IL4, NCF2, DICER1, BAIAP2, CCL5, DHX36, OAS3, PIM2, PAF1, TRIM22, POLR3A, FGF10, TMEM91, CLEC7A, APOBEC3B, TLR9, F2R, JAGN1, IFNK, IL27RA, HYAL1, CCL22,
DEFB123, FGB, SYNDIG1L, IL6, ASS1, TRIM56, IFNA8, JUN, TAC1, BCL2, IFNA2, CCR7, ENO1, OPRK1, CCR5, DNAJC3, CD4, TBXA2R, PML, RPS15A, IRF5, ATG10, STING1, CCL8, CCL2,
HNRNPA0, ZC3HAV1, BCR, SEH1L, CHUK, AXL, STAT1, PTGER3, IRF4, CX3CR1, MMP7, DDIT3, CXCL12, IFNA16, BDKRB1, SLX4, S100A14, PARG, FGR, MR1, UNC13D, DROSHA, CDC73, IL1RN, REG3G,
SAMHD1, CMPK2, PTGER4, RAB1A, EDNRB, HAMP, LOXL1, BAIAP2L1, LITAF, CD37, APOBEC3F, HYAL2, GSTP1, TH, RPS6KB1, IFNA7, OAS1, IL23A, NOD2, SERPINA1, OTUD5, REN, S100A9, ADM, NRF1,
PTGS2, SYK, WNT5A, MRC1, NLRP1, NOS2, IFNL1, ACTA2, SCARB1, BAD, LTF, FUCA2, ADARB1, TRIM11, MYD88, LOC102724334, POLR3K, DEFB118, TLR8, BATF3, NR1D1, DDX3X, TREM1, DEFB135, COCH,
ABCF3, BPIFA2, CD14, SLC11A1, IFITM3, DEFB112, CSF2RB, MECOM, NLRC4, JCHAIN, PPBP, CXCL3, EXOSC5, HRG, GUCY1A1, IFNA5, TICAM1, SELENOS, TXNIP, NPC2, ACP5, OAS2, SHPK, APOB, IRAK1,
DEFB128, SRR, DEFB1, IFNB1, S100A8, CRCP, FER, IFITM5, PMAIP1, HP, CHIA, EPO, CHRM2, IKBKB, XCL1, TNF, TREM2, ADAM17, TNFRSF11A, GJB6, PALM3, TSPAN32, CASP9, GFI1, TLR4,
AQP2, SLAMF8, XPR1, WFDC12, PDE4D, CAMP, IVNS1ABP, ATP4B, CHGA, IL12RB2, DAB2IP, PLCG2, DEFA4, MAPK9, IL6R, THBD, JUND, PTPRC, P2RX7, ICAM1, BATF, NR1H4, HMGB2, PTGIR, DEFB127,
ARG1, MAPK8, TPT1, APOBEC1, PLK5, RELA, DEFA5, IFITM10, IFNA4, ITLN1, AKIRIN2, KCNJ8, IER3, CD207, CCL19, SLC25A6, TLR5, IL12B, ADH5, MX2, CCT5, DEFB133, CD1D, IRF1, IFIT2,
AP1S1, H2BC11, APAF1, EEF1G, PRRT1, MGST1, NOD1, IL24, MBL2, BAK1, STAT5B, OPTN, ISG20, PLD1, DEFB121, LYZ, TIRAP, IRF9, PRG2, CPS1, RIPK2, TLR1, DEFA3, PTGER1, IL23R,
LYST, CD180, SOD2, POLR3B, DCN, CD160, CYP27B1, GSK3B, HMGA2, S100A7, BCL2L11, SMAD3, CXCL1, FCER1G, ABCA1, ABR, CXCL16, PF4, TBX21, DDX60, URI1, CARD9, LPO, FMO1, ADAR,
SERPINE1, CCL11, DEFB116, TUSC2, ILF3, CXCL6, ADAMTS4, DEFB119, HERC5, PDE4B, RNASE7, NOTCH2, SFTPC, BANF1, LILRB1, LTA, GTF2F1, DCLK1, NCK1, PF4V1, F2RL1, TLR7, MAPK14, PGLYRP3, FOXP1,
HLA-E, CNP, IFNG, DEFA6, NFKBIB, SELE, SNCA, B2M, EDNRA, CGAS, TLR3, PPM1D, IRF8, TSPO, IFNE, TRIM25, LIAS, PTGES, CLEC5A, TJP1, ODC1, LEAP2, IL18BP, TP53, PKLR,
IL10RA, PRRT2, HSPB1, DMBT1, TMEM233, MAPKAPK3, FOSL1, TNIP3, POLR3C, PCBP2, IFNA10, CASP1, BECN1, TIMP4, COMT, MUC5B, YJU2B, NFKBIL1, S100A12, ABL1, CNR2, CCL20, IFNAR1, KRT8, NFKB1,
RBPJ, GALP, SPARC, PLSCR1, CITED1, IRAK3, CXCL11, ABCE1, IFNA17, SFTPD, TNFAIP8, ATG5, TNIP2, DDX41, POLR3G, PLAC8, CYP11A1, IL25, NGF, DEFB108B, EME1, PTX3, PTGER2, DEFB126, GATA3,
STAB1, MTA1, SNX3, PTGFR, H2BC21, IFNL4, ROMO1, HTN1, EIF2AK2, DCD, FCN2, CXCL10, PSMA2, VTCN1, IL12A, VIL1, TBK1, POLR3H, H2BC12, GCH1, CDK6, HSF1, DHX58, TRIM5, MAPKAPK2,
DDX1, DEFB136, LAMTOR5, ALPL, NOCT, SMO, ACOD1, NLRC5, IFI16, POLR3D, TRARG1, FCN3, OPRM1, CREBZF, RNASE3, ITCH, MUS81, GPX1, NLRP10, DDIT4, CFL1, ERAP1, CASP8, RPL39, PLSCR3,
DEFB125, TGFB1, NR1H3, STMN1, TLR2, CLEC6A, CXCR4, IRF3, CLU, CRTAM, CD24, MPO, CD86, FGA, LY96, BATF2, PRF1, COTL1, PGLYRP4, IFNA14, DEFB115, BTK, PRDX3, IFIT3, CXCL5,
PELI3, CFP, TCF3, ADAM9, OASL, ANXA3, DEFB129, IFITM1, IFNGR2, IL10RB, BCL10
